familial adenomatous polyposis 3
Xenopus laevis, Alliance of Genome Resources disease annotations

A familial adenomatous polyposis that has material basis in homozygous or compound heterozygous mutation in the NTHL1 gene on chromosome 16p13.

Identifier: DOID:0080411
Synonyms: FAP3; NTHL1-DEFICIENCY TUMOR PREDISPOSITION SYNDROME; NTHL1-RELATED CONDITION; NTHL1-RELATED DISORDERS
Parent terms: is a familial adenomatous polyposis; is a autosomal recessive disease
Evidence codes: IEA electronic annotation

Associated genes (1):
- nthl1.L (nth-like DNA glycosylase 1 L homeolog): implicated via orthology, IEA based on NTHL1 (Hsa)
